Disease: SPHEROCYTOSIS, TYPE 1 (disorder)
Species: Homo sapiens
Database: DisGeNET, all sources
UMLS: C2674218
Class: Disease or Syndrome

Score 0.3 or more (1):
ANK1

Score 0.1 to 0.3 (3):
ADD2, EPB42, SPTA1

Score below 0.1, mostly text-mined (44):
- HSPA4 (heat shock protein family A (Hsp70) member 4)
- BDNF (brain derived neurotrophic factor)
- CASP3 (caspase 3)
- CAT (catalase)
- ACE (angiotensin I converting enzyme)
- EGFR (epidermal growth factor receptor)
- GABPA (GA binding protein transcription factor subunit alpha)
- GRIK1 (glutamate ionotropic receptor kainate type subunit 1)
- GRIN2A (glutamate ionotropic receptor NMDA type subunit 2A)
- HCRT (hypocretin neuropeptide precursor)
- HMGB1 (high mobility group box 1)
- HMOX1 (heme oxygenase 1)
- HSP90AA1 (heat shock protein 90 alpha family class A member 1)
- IL1B (interleukin 1 beta)
- IL6 (interleukin 6)
- IVL (involucrin)
- KRT1 (keratin 1)
- MC4R (melanocortin 4 receptor)
- MMP2 (matrix metallopeptidase 2)
- MMP9 (matrix metallopeptidase 9)
- ABCC1 (ATP binding cassette subfamily C member 1 (ABCC1 blood group))
- NFE2L2 (NFE2 like bZIP transcription factor 2)
- NOS2 (nitric oxide synthase 2)
- NOS3 (nitric oxide synthase 3)
- PMAIP1 (phorbol-12-myristate-13-acetate-induced protein 1)
- PRKAA1 (protein kinase AMP-activated catalytic subunit alpha 1)
- MAPK3 (mitogen-activated protein kinase 3)
- PTGS2 (prostaglandin-endoperoxide synthase 2)
- S100A8 (S100 calcium binding protein A8)
- CCL3 (C-C motif chemokine ligand 3)
- SOD2 (superoxide dismutase 2)
- SPTB (spectrin beta, erythrocytic)
- TLR5 (toll like receptor 5)
- TNF (tumor necrosis factor)
- TP53 (tumor protein p53)
- PDE5A (phosphodiesterase 5A)
- SIRT3 (sirtuin 3)
- BBC3 (BCL2 binding component 3)
- NOX4 (NADPH oxidase 4)
- MYDGF (myeloid derived growth factor)
- DUSP22 (dual specificity phosphatase 22)
- IL25 (interleukin 25)
- MARCKSL1 (MARCKS like 1)
- WLS (Wnt ligand secretion mediator)
